GO term: pentose-phosphate shunt, non-oxidative branch
Species: Saccharomyces cerevisiae S288C
Database: Gene Ontology annotations
Description: The branch of the pentose-phosphate shunt which does not involve oxidation reactions. It comprises a series of sugar phosphate interconversions, starting with ribulose 5-P and producing fructose 6-P and glyceraldehyde 3-P.
Identifier: GO:0009052
Synonyms: pentose phosphate pathway, non-oxidative branch; pentose phosphate shunt, non-oxidative branch; pentose-phosphate pathway, non-oxidative branch
Parent terms: is a generation of precursor metabolites and energy; is a glyceraldehyde-3-phosphate metabolic process; part of pentose-phosphate shunt
Aspect: biological process
Evidence codes: IBA biological aspect of ancestor; IEA electronic annotation; RCA reviewed computational analysis

Genes annotated directly (6):
- RKI1 (ribose-5-phosphate isomerase RKI1): involved in, IEA; IBA; RCA
- TKL2 (transketolase TKL2): involved in, RCA
- NQM1 (sedoheptulose-7-phosphate:D-glyceraldehyde-3-phosphate transaldolase NQM1): involved in, IBA
- RPE1 (ribulose-phosphate 3-epimerase RPE1): involved in, IBA; RCA
- TKL1 (transketolase TKL1): involved in, RCA
- TAL1 (sedoheptulose-7-phosphate:D-glyceraldehyde-3-phosphate transaldolase TAL1): involved in, IBA; RCA
